# chemical compound accumulation: decreased (cadmium cation)

Organism: Saccharomyces cerevisiae S288C
Source: Saccharomyces Genome Database phenotype annotations

Genes whose perturbation gives this phenotype (55):
- ADK1 (adenylate kinase ADK1): null, systematic mutation set PMID:23151179
- AGP2 (Agp2p): null, systematic mutation set PMID:23151179
- ALT1 (alanine transaminase ALT1): null, systematic mutation set PMID:23151179
- ANP1 (Anp1p): null, systematic mutation set PMID:23151179
- ARP5 (actin-related protein ARP5): null, systematic mutation set PMID:23151179
- ARP8 (Arp8p): null, systematic mutation set PMID:23151179
- BRP1 (Brp1p): null, systematic mutation set PMID:23151179
- BUD30 (Dubious open reading frame; unlikely to encode a functional protein, based on available experimental and comparative sequence data; not conserved in closely related Saccharomyces species; 96% of ORF overlaps the verified gene RPC53; diploid mutant displays a weak budding pattern phenotype in a systematic assay): null, systematic mutation set PMID:23151179
- CDC40 (Cdc40p): null, systematic mutation set PMID:23151179
- CDC73 (Cdc73p): null, systematic mutation set PMID:23151179
- CIN8 (kinesin motor protein CIN8): null, systematic mutation set PMID:23151179
- COA1 (Coa1p): null, systematic mutation set PMID:23151179
- CSG2 (mannosylinositol phosphorylceramide synthase regulatory subunit): null, systematic mutation set PMID:23151179
- DEF1 (DNA damage-responsive RNA polymerase-degradation factor DEF1): null, systematic mutation set PMID:23151179
- DHH1 (DExD/H-box ATP-dependent RNA helicase DHH1): null, systematic mutation set PMID:23151179
- FYV1 (Dubious open reading frame; unlikely to encode a functional protein, based on available experimental and comparative sequence data; not conserved in closely related Saccharomyces species; mutation decreases survival upon exposure to K1 killer toxin): null, systematic mutation set PMID:23151179
- FYV4 (mitochondrial 37S ribosomal protein mS41 FYV4): null, systematic mutation set PMID:23151179
- GIM5 (Gim5p): null, systematic mutation set PMID:23151179
- GON7 (chromatin DNA-binding EKC/KEOPS complex subunit GON7): null, systematic mutation set PMID:23151179
- INO1 (inositol-3-phosphate synthase INO1): null, systematic mutation set PMID:23151179
- KCS1 (inositol polyphosphate kinase KCS1): null, systematic mutation set PMID:23151179
- LDB18 (Ldb18p): null, systematic mutation set PMID:23151179
- MED1 (Med1p): null, systematic mutation set PMID:23151179
- MGM1 (dynamin-related GTPase MGM1): null, systematic mutation set PMID:23151179
- MNN10 (alpha-1,6-mannosyltransferase): null, systematic mutation set PMID:23151179
- MRPL8 (mitochondrial 54S ribosomal protein bL17m MRPL8): null, systematic mutation set PMID:23151179
- NDE1 (NADH-ubiquinone reductase (H(+)-translocating) NDE1): null, systematic mutation set PMID:23151179
- OPI9 (Dubious open reading frame; unlikely to encode a functional protein, based on available experimental and comparative sequence data; partially overlaps the verified ORF VRP1/YLR337C): null, systematic mutation set PMID:23151179
- PAC10 (tubulin-binding prefolding complex subunit PAC10): null, systematic mutation set PMID:23151179
- PRO2 (glutamate-5-semialdehyde dehydrogenase): null, systematic mutation set PMID:23151179
- QDR2 (cation transporter): null, systematic mutation set PMID:23151179
- RAD6 (E2 ubiquitin-conjugating protein RAD6): null, systematic mutation set PMID:23151179
- REG1 (protein phosphatase regulator REG1): null, systematic mutation set PMID:23151179
- ROX3 (Rox3p): null, systematic mutation set PMID:23151179
- RPL13B (60S ribosomal protein eL13 RPL13B): null, systematic mutation set PMID:23151179
- RPL19B (60S ribosomal protein eL19 RPL19B): null, systematic mutation set PMID:23151179
- RPL1B (60S ribosomal protein uL1 RPL1B): null, systematic mutation set PMID:23151179
- RPL37A (60S ribosomal protein eL37 RPL37A): null, systematic mutation set PMID:23151179
- RPL7A (60S ribosomal protein uL30 RPL7A): null, systematic mutation set PMID:23151179
- SAC3 (Sac3p): null, systematic mutation set PMID:23151179
- SAP155 (Sap155p): null, systematic mutation set PMID:23151179
- SRB2 (Srb2p): null, systematic mutation set PMID:23151179
- SRB5 (Srb5p): null, systematic mutation set PMID:23151179
- SRV2 (adenylate cyclase-binding protein): null, systematic mutation set PMID:23151179
- SSE1 (adenyl-nucleotide exchange factor SSE1): null, systematic mutation set PMID:23151179
- SWI3 (Swi3p): null, systematic mutation set PMID:23151179
- THP1 (Thp1p): null, systematic mutation set PMID:23151179
- VPS69 (Dubious open reading frame; unlikely to encode a functional protein, based on available experimental and comparative sequence data; not conserved in closely related Saccharomyces species; 85% of ORF overlaps the verified gene SRP54; deletion causes a vacuolar protein sorting defect): null, systematic mutation set PMID:23151179
- VRP1 (Vrp1p): null, systematic mutation set PMID:23151179
- YDJ1 (type I HSP40 co-chaperone YDJ1): null, systematic mutation set PMID:23151179
- YGL007C-A (uncharacterized protein): null, systematic mutation set PMID:23151179
- YKL096C-B (uncharacterized protein): null, systematic mutation set PMID:23151179
- YLR184W: null, systematic mutation set PMID:23151179
- YML094C-A: null, systematic mutation set PMID:23151179
- ZAP1 (Zap1p): null, systematic mutation set PMID:23151179

Parent terms: is a chemical compound accumulation: decreased
